pontocerebellar hypoplasia type 2C
Saccharomyces cerevisiae S288C, Alliance of Genome Resources disease annotations

A severe pontocerebellar hypoplasia that is characterized by progressive microcephaly, extrapyramidal dyskinesia, seizure and failure to thrive, has material basis in autosomal recessive inheritance of mutation in the TSEN34 gene.

Identifier: DOID:0060269
Synonyms: PCH2C; TSEN34-RELATED CONDITION
Parent terms: is a autosomal recessive disease; is a pontocerebellar hypoplasia type 2
Evidence codes: IEA electronic annotation

Associated genes (1):
- SEN34 (tRNA splicing endonuclease subunit SEN34): implicated via orthology, IEA based on TSEN34 (Hsa)
